CAMKK-AMPK signaling cascade
Canis lupus familiaris, Gene Ontology annotations

The series of molecular signals in which calmodulin-dependent protein kinase activity enabled by a CAMKK directly activates an AMPK. The cascade begins with calmodulin binding calcium which in turn binds CAMKK enabling its calmodulin-dependent protein kinase activity. The cascade ends with AMP-activated protein kinase activity.

Identifier: GO:0061762
Parent terms: is a calcium-mediated signaling
Aspect: biological process
Evidence codes: IEA electronic annotation

Genes annotated directly (3):
- CAMKK1 (calcium/calmodulin dependent protein kinase kinase 1): involved in, IEA
- CAMKK2 (calcium/calmodulin dependent protein kinase kinase 2): involved in, IEA
- PRKAA1 (protein kinase AMP-activated catalytic subunit alpha 1): involved in, IEA
